# Abnormal lens morphology

Organism: Homo sapiens
Source: Human Phenotype Ontology gene annotations
Further genes annotated only to more specific terms: 868

An abnormality of the lens.

Genes with this phenotype in their diseases (2):
- LOXL1 (lysyl oxidase like 1): exfoliation syndrome (OMIM:177650)
- CHSY1 (chondroitin sulfate synthase 1): Temtamy preaxial brachydactyly syndrome (ORPHA:363417, occasional)

Identifier: HP:0000517
Synonyms: Abnormality of the lens; Lens issue
Parent terms: is a Abnormal anterior eye segment morphology
Child terms with annotated genes: Cataract (857); Ectopia lentis (37); Aplasia/Hypoplasia of the lens (20); Abnormality of lens shape (21); Phakodonesis (3); Pseudophakia (3); Aphakia (3)
